GO term: response to food
Species: Canis lupus familiaris
Database: Gene Ontology annotations
Description: Any process that results in a change in state or activity of a cell or an organism (in terms of movement, secretion, enzyme production, gene expression, etc.) as a result of a food stimulus; food is anything which, when taken into the body, serves to nourish or build up the tissues or to supply body heat.
Identifier: GO:0032094
Parent terms: is a response to nutrient levels; is a response to chemical
Child terms with annotated genes: cellular response to food (1)
Aspect: biological process
Evidence codes: IBA biological aspect of ancestor; IEA electronic annotation; ISS sequence or structural similarity

Genes annotated directly (2):
- CCK (cholecystokinin): involved in, ISS
- GAST (gastrin): involved in, IBA; IEA

Genes annotated directly: involved in, IEA (4):
BCL10, CLPS, CLPSL2, PLEC

Further genes annotated to more specific terms (1):
- TRPA1 (transient receptor potential cation channel subfamily A member 1)
